chemokine (C-X-C motif) ligand 12 signaling pathway
Canis lupus familiaris, Gene Ontology annotations

The series of molecular signals initiated by the binding of the chemokine CXCL12 to its receptor on the surface of a target cell, and ending with the regulation of a downstream cellular process, e.g. transcription.

Identifier: GO:0038146
Synonyms: CXCL12 signaling pathway; SDF1 signaling pathway; stromal cell-derived factor-1 signaling pathway
Parent terms: is a chemokine-mediated signaling pathway
Child terms with annotated genes: CXCL12-activated CXCR4 signaling pathway (2)
Aspect: biological process
Evidence codes: IEA electronic annotation

Genes annotated directly (3):
- STK39 (serine/threonine kinase 39): involved in, IEA
- OXSR1 (oxidative stress responsive kinase 1): involved in, IEA
- CXCL12 (C-X-C motif chemokine ligand 12): involved in, IEA

Further genes annotated to more specific terms (1):
- CXCR4 (C-X-C motif chemokine receptor 4)
